Organism: Homo sapiens
Source: miEAA, GO Annotations indirect mature

microRNAs (114):
hsa-miR-103a-2-5p, hsa-miR-1207-5p, hsa-miR-1273c, hsa-miR-1273h-5p, hsa-miR-1279, hsa-miR-128-3p, hsa-miR-129-5p, hsa-miR-1303, hsa-miR-146a-5p, hsa-miR-149-3p, hsa-miR-155-5p, hsa-miR-16-5p, hsa-miR-1827, hsa-miR-192-5p, hsa-miR-193a-3p, hsa-miR-193b-3p, hsa-miR-19a-3p, hsa-miR-19b-3p, hsa-miR-204-5p, hsa-miR-2115-5p, hsa-miR-215-5p, hsa-miR-216a-3p, hsa-miR-23b-3p, hsa-miR-26b-5p, hsa-miR-29a-3p,
hsa-miR-29b-3p, hsa-miR-29c-3p, hsa-miR-3065-3p, hsa-miR-30b-3p, hsa-miR-3117-5p, hsa-miR-3127-5p, hsa-miR-3149, hsa-miR-3192-5p, hsa-miR-335-5p, hsa-miR-3658, hsa-miR-3665, hsa-miR-3672, hsa-miR-3680-3p, hsa-miR-3681-3p, hsa-miR-3683, hsa-miR-3689a-3p, hsa-miR-3689b-3p, hsa-miR-3689c, hsa-miR-3713, hsa-miR-383-3p, hsa-miR-3929, hsa-miR-3977, hsa-miR-4311, hsa-miR-4324, hsa-miR-4329,
hsa-miR-4422, hsa-miR-4436b-3p, hsa-miR-4478, hsa-miR-450a-5p, hsa-miR-450b-5p, hsa-miR-4519, hsa-miR-4632-5p, hsa-miR-4635, hsa-miR-4640-5p, hsa-miR-4649-3p, hsa-miR-4696, hsa-miR-4722-5p, hsa-miR-4726-5p, hsa-miR-4728-5p, hsa-miR-4763-3p, hsa-miR-4768-3p, hsa-miR-485-5p, hsa-miR-499b-5p, hsa-miR-501-3p, hsa-miR-502-3p, hsa-miR-507, hsa-miR-544b, hsa-miR-557, hsa-miR-5584-5p, hsa-miR-5589-3p,
hsa-miR-578, hsa-miR-6132, hsa-miR-617, hsa-miR-619-3p, hsa-miR-622, hsa-miR-628-5p, hsa-miR-6499-3p, hsa-miR-6508-3p, hsa-miR-664a-3p, hsa-miR-665, hsa-miR-6735-5p, hsa-miR-6779-5p, hsa-miR-6780a-5p, hsa-miR-6785-5p, hsa-miR-6799-5p, hsa-miR-6808-5p, hsa-miR-6835-3p, hsa-miR-6836-5p, hsa-miR-6864-3p, hsa-miR-6866-5p, hsa-miR-6873-5p, hsa-miR-6879-5p, hsa-miR-6883-5p, hsa-miR-6884-5p, hsa-miR-6893-5p,
hsa-miR-7106-5p, hsa-miR-7160-5p, hsa-miR-744-5p, hsa-miR-764, hsa-miR-7843-5p, hsa-miR-7851-3p, hsa-miR-7976, hsa-miR-7977, hsa-miR-8064, hsa-miR-8070, hsa-miR-8485, hsa-miR-873-3p, hsa-miR-877-5p, hsa-miR-940

microRNA set: serine-type endopeptidase complex (GO:1905370)
